Organism: Mus musculus
Source: miEAA, GO Annotations indirect mature

microRNAs (11):
- mmu-miR-410-3p
- mmu-miR-495-3p
- mmu-miR-15a-5p
- mmu-miR-466l-3p
- mmu-miR-203-3p
- mmu-miR-1192
- mmu-miR-344d-3p
- mmu-miR-344e-3p
- mmu-miR-690
- mmu-miR-24-3p
- mmu-miR-16-5p

microRNA set: positive regulation of endothelial cell chemotaxis to fibroblast growth factor (GO:2000546)
